Disease: thyroiditis
Species: Xenopus tropicalis
Database: Alliance of Genome Resources disease annotations
Description: Inflammatory diseases of the THYROID GLAND. Thyroiditis can be classified into acute (THYROIDITIS, SUPPURATIVE), subacute (granulomatous and lymphocytic), chronic fibrous (Riedel's), chronic lymphocytic (HASHIMOTO DISEASE), transient (POSTPARTUM THYROIDITIS), and other AUTOIMMUNE THYROIDITIS subtypes.
Identifier: DOID:7166
Parent terms: is a thyroid gland disease; is a Inflammation
Child terms with annotated genes: autoimmune thyroiditis (28)
Evidence codes: IEA electronic annotation

Associated genes (2):
- bax (BCL2-associated X protein): marker via orthology, IEA based on Bax (Rno)
- ifng (interferon gamma): implicated via orthology, IEA based on IFNG (Hsa)

Further genes annotated to more specific terms (27):
tg, mhc2-dab, gata3, mbl2, LOC100494903, il6, LOC100494743, mhc2-daa, gjb2, ctla4, esr2, gja1, cat.3, cd40, cd40lg, bank1, hspd1, zfat, gjb1, tbx21, ptpn22, cat, tshr, cat.2, lrp2,
tlr3, fas
